microRNA set: MIR173
Species: Arabidopsis thaliana
Database: miEAA, miRBase Family precursor

microRNAs (1):
ath-MIR173
